# dendritic growth cone

Organism: Gallus gallus
Source: Gene Ontology annotations
Aspect: cellular component
Evidence codes: IBA biological aspect of ancestor; IEA electronic annotation

The migrating motile tip of a growing nerve cell dendrite.

Genes annotated directly (2):
- COBL (cordon-bleu WH2 repeat protein): is active in, IBA | located in, IEA
- HSP90AB1 (heat shock protein 90 alpha family class B member 1): located in, IEA

Identifier: GO:0044294
Synonyms: dendrite growth cone
Parent terms: is a growth cone; is a dendrite terminus
